Organism: Caenorhabditis elegans
Source: Alliance of Genome Resources disease annotations
Evidence codes: IEA electronic annotation

Associated genes (33):
- act-1 (Actin-1): implicated via orthology, IEA based on ACTB (Hsa)
- act-2 (Actin-2): implicated via orthology, IEA based on ACTB (Hsa)
- act-4 (Actin;Actin-4): implicated via orthology, IEA based on ACTB (Hsa)
- ast-1 (Transcription factor ast-1): implicated via orthology, IEA based on FLI1 (Hsa)
- cyc-2.1 (Cytochrome c 2.1): implicated via orthology, IEA based on CYC1 (Sce), CYCS (Hsa)
- cyc-2.2 (putative cytochrome c 2.2): implicated via orthology, IEA based on CYC1 (Sce), CYCS (Hsa)
- dbr-1 (Lariat debranching enzyme): implicated via orthology, IEA based on DBR1 (Hsa)
- dep-1 (Receptor-type tyrosine-protein phosphatase dep-1): implicated via orthology, IEA based on PTPRJ (Hsa), ptprja (Dre)
- dog-1 (Helicase ATP-binding domain-containing protein): implicated via orthology, IEA based on BRIP1 (Hsa)
- elt-1 (GATA-type domain-containing protein;Transcription factor elt-1): implicated via orthology, IEA based on GATA1 (Hsa)
- elt-2 (Transcription factor elt-2): implicated via orthology, IEA based on Gata1 (Mmu)
- ensh-1 (Fibrinogen C-terminal domain-containing protein): marker via orthology, IEA based on FGG (Hsa)
- F02D8.4 (Peptidase M14 domain-containing protein): implicated via orthology, IEA based on CPB2 (Hsa)
- gale-1 (UDP-glucose 4-epimerase): implicated via orthology, IEA based on GAL10 (Sce), GALE (Hsa)
- hap-1 (Inosine triphosphate pyrophosphatase): implicated via orthology, IEA based on ITPA (Hsa)
- mec-12 (Detyrosinated tubulin alpha-3 chain): implicated via orthology, IEA based on TUB1 (Sce), TUB3 (Sce)
- mthf-1 (putative methylenetetrahydrofolate reductase (NADPH)): implicated via orthology, IEA based on MTHFR (Hsa)
- nmy-1 (Myosin-11): implicated via orthology, IEA based on MYH9 (Hsa)
- nmy-2 (Myosin-11): implicated via orthology, IEA based on MYH9 (Hsa)
- pat-2 (Integrin alpha pat-2): implicated via orthology, IEA based on ITGA2B (Hsa)
- pat-3 (Integrin beta pat-3): implicated via orthology, IEA based on ITGB3 (Hsa)
- rap-1 (Ras-related protein Rap-1): implicated via orthology, IEA based on RAP1B (Hsa)
- src-1 (Tyrosine protein-kinase src-1): implicated via orthology, IEA based on SRC (Hsa)
- src-2 (Tyrosine protein-kinase src-2): implicated via orthology, IEA based on SRC (Hsa)
- T06A4.1 (Peptidase M14 domain-containing protein;Zinc carboxypeptidase A 1): implicated via orthology, IEA based on CPB2 (Hsa)
- tba-1 (Tubulin alpha chain): implicated via orthology, IEA based on TUB1 (Sce), TUB3 (Sce)
- tba-2 (Tubulin alpha-2 chain): implicated via orthology, IEA based on TUB1 (Sce), TUB3 (Sce)
- tba-4 (Tubulin alpha chain): implicated via orthology, IEA based on TUB1 (Sce), TUB3 (Sce)
- tba-5 (Tubulin alpha chain): implicated via orthology, IEA based on TUB1 (Sce)
- tba-6 (Tubulin alpha chain): implicated via orthology, IEA based on TUB1 (Sce)
- tba-7 (Tubulin alpha chain): implicated via orthology, IEA based on TUB1 (Sce), TUB3 (Sce)
- tba-8 (Tubulin alpha-8 chain): implicated via orthology, IEA based on TUB1 (Sce), TUB3 (Sce)
- tba-9 (Tubulin alpha chain): implicated via orthology, IEA based on TUB1 (Sce), TUB3 (Sce)

Further genes annotated to more specific terms (35):
atn-1 ben-1 C16D9.6 dpyd-1 gst-10 gst-23 mec-7 mlt-11 mrp-1 mrp-2 mrp-7 paf-1 paf-2 pag-3 ptpn-22 rnp-4 scav-1 scav-2 scav-3 scav-4 scav-5 scav-6 sem-4 stt-3 tag-290
tbb-1 tbb-2 tbb-4 unc-76 W01C8.5 Y55F3BR.2 zig-10 zig-2 zig-3 zig-4

Disease: thrombocytopenia
A blood platelet disease that is characterized by low a platelet count in the blood.
Identifier: DOID:1588
Synonyms: thrombocytopenias; thrombopenia; thrombopenias
Parent terms: is a blood platelet disease
Child terms with annotated genes: MYH-9 related disease (2); congenital disorder of glycosylation Ix (1); platelet-type bleeding disorder 17 (1); platelet-type bleeding disorder 15 (1); IVIC syndrome (1); Jacobsen Syndrome (5); X-linked thrombocytopenia with beta-thalassemia (1); acquired thrombocytopenia (6); thrombocytopenia-absent radius syndrome (1); thrombocytopenia due to platelet alloimmunization (2); Thrombotic Microangiopathies (15); Isolated Macrothrombocytopenia (7)
